Organism: Homo sapiens
Source: Enrichr library GTEx Tissues V8 2023
Set type: genes expressed above or below average in a tissue or tissue sample
Resource: https://gtexportal.org/home/

Up-regulated or higher (100):
BRINP2 DLL3 ATOH7 KCNN1 HPCAL4 COX6A1 KCNV1 WSB2 LYRM9 TMEM160 SHANK1 GPM6A EPHA5 TTC9B ERC2 MYRIP SLC38A8 STUM CPLX2 DRD5 CNTN5 KCNK4 TSPOAP1 GNG4 PLPPR5
APC BEX5 UCMA TAAR6 PPP4R4 MMD GAP43 B3GAT1 STK32C YWHAH CA11 GNG2 FAM107A C2CD4C COPS9 FGF13 CAMK2A SYN2 RASL10A NECAB2 LY6H TUBB2A TAAR8 SFXN5 CTNNA2
CCK ARHGDIG LHX2 SLC17A7 AMZ1 MEIS3 CCDC85B IDS FBXO2 ENHO PCDH11Y FXYD7 ELFN2 CAMK2N1 AK5 CEP15 MT3 MAP2 CTNND2 MAPK8IP2 LMO3 RAPGEF4 ENC1 LAGE3 OLFM1
SLC30A3 DOK6 DEAF1 NRG3 C2orf80 CSPG5 NPTXR NANOS3 PACSIN1 FDX2 HSD11B1L TFAP2D GNG3 STOX1 TFPT NCAM2 LINGO1 BCAN NCS1 SNCG NSMF SLC25A18 CPNE6 PHACTR3 NTNG2

Gene set: Brain - Amygdala Male 40-49
